GO term: positive regulation of cell-substrate adhesion
Species: Gallus gallus
Database: Gene Ontology annotations
Description: Any process that increases the frequency, rate or extent of cell-substrate adhesion. Cell-substrate adhesion is the attachment of a cell to the underlying substrate via adhesion molecules.
Identifier: GO:0010811
Parent terms: is a regulation of cell-substrate adhesion; is a positive regulation of cell adhesion
Regulates: positively regulates cell-substrate adhesion
Child terms with annotated genes: positive regulation of cell-matrix adhesion (28); positive regulation of substrate adhesion-dependent cell spreading (24); positive regulation of substrate-dependent cell migration, cell attachment to substrate (3)
Aspect: biological process
Evidence codes: IBA biological aspect of ancestor; IEA electronic annotation

Genes annotated directly (3):
- AGR2 (anterior gradient 2, protein disulphide isomerase family member): involved in, IEA
- JAK2 (Janus kinase 2): involved in, IEA
- PPM1F (protein phosphatase, Mg2+/Mn2+ dependent 1F): involved in, IEA

Genes annotated directly: involved in, IBA (5):
CCDC80 ECM2 FBLN2 RELL2 VIT

Further genes annotated to more specific terms (48):
- A0A8V1AFM6
- ABL1 (ABL proto-oncogene 1, non-receptor tyrosine kinase)
- ANKRD28 (ankyrin repeat domain 28)
- APOA1 (apolipoprotein AI)
- C1QBP (complement C1q binding protein)
- CALR (calreticulin)
- CARMIL1 (capping protein regulator and myosin 1 linker 1)
- CASS4 (Cas scaffolding protein family member 4)
- CD36 (CD36 molecule)
- CD3E (CD3 epsilon subunit of T-cell receptor complex)
- CDC42 (cell division cycle 42)
- CDK6 (cyclin dependent kinase 6)
- CIB1 (calcium and integrin binding family member 1)
- COL16A1 (collagen type XVI alpha 1 chain)
- CRK (CRK proto-oncogene, adaptor protein)
- CRKL (CRK like proto-oncogene, adaptor protein)
- DMD (dystrophin)
- DOCK5 (dedicator of cytokinesis 5)
- EPHA1 (EPH receptor A1)
- FERMT1 (fermitin family member 1)
- FERMT2 (fermitin family member 2)
- FN1 (fibronectin 1)
- ILK (integrin linked kinase)
- ITGB1BP1 (integrin subunit beta 1 binding protein 1)
- JUP (junction plakoglobin)
- KDR (kinase insert domain receptor)
- MYOC (myocilin)
- NEDD9 (neural precursor cell expressed, developmentally down-regulated 9)
- NRP1 (neuropilin 1)
- OLFM4 (olfactomedin 4)
- P4HB (prolyl 4-hydroxylase subunit beta)
- PLEKHA2 (pleckstrin homology domain containing A2)
- PTK2 (protein tyrosine kinase 2)
- PTK2B (protein tyrosine kinase 2 beta)
- PTPRJ (protein tyrosine phosphatase, receptor type J)
- RAC1 (ras-related C3 botulinum toxin substrate 1 (rho family, small GTP binding protein Rac1))
- RIN2 (Ras and Rab interactor 2)
- RREB1 (ras responsive element binding protein 1)
- SDC3 (syndecan 3)
- SKAP1 (src kinase associated phosphoprotein 1)
- STK4 (serine/threonine kinase 4)
- TEK (TEK receptor tyrosine kinase)
- TESK1 (testis associated actin remodelling kinase 1)
- THY1 (Thy-1 cell surface antigen)
- TRIOBP (TRIO and F-actin binding protein)
- UNC13D (unc-13 homolog D)
- UTRN (utrophin)
- VEGFA (vascular endothelial growth factor A)
